Gene list: Presynapse
Species: Homo sapiens
Database: Harmonizome dataset COMPARTMENTS Text-mining Protein Localization Evidence Scores 2025
Link: http://amigo.geneontology.org/amigo/term/GO:0098793
Set type: cellular component
Association: protein-cellular component associations from automated text-mining of biomedical literature
Measurement: association by text-mining

Genes (1000):
SYP, SYN1, SLC17A7, SV2A, TAC1, SYT1, LLGL1, SLC17A6, VAMP2, BDNF, SNAP25, SLC32A1, SLC18A2, PVALB, SYN2, SYN3, TRPV1, SNCA, SLC6A3, TH, NGF, GAD1, SLC18A3, NPY, UNC13B,
GAD2, APP, SST, STX1A, LGALS4, GRIA1, CTBP2, FBF1, CALB1, GRIN2B, PXDNL, NRXN1, STXBP1, SLC17A8, GPHN, TRPA1, NTRK2, RAB3A, RIMS1, FOS, SLC30A3, CACNA1B, CPAMD8, CALM3, GRIN2A,
SYT2, CALB2, RBFOX3, CACNA1A, NRXN2, CALML3, CALML6, CALML4, CALML5, GRIA2, NLGN1, POMC, OXT, UNC13A, RIC8B, INS, SLC1A2, CRH, SYNJ1, MAOA, ERC1, MAOB, PDYN, SLC6A1, KIF1A,
CREB1, GFAP, MAPT, ACHE, DRD2, IL1B, SLC6A5, PRKACB, PRKACG, IL6, NLGN2, SV2B, GAPDH, P2RX3, GRM5, HCRT, KNG1, GAP43, AKT1, TRPM8, UCHL1, CAMK2A, TNF, DBH, HOMER1,
SV2C, DNAH8, SLC1A3, HTR1A, NTRK1, NLGN3, GRM2, FMR1, NLGN4X, AIF1, TARDBP, VAMP1, DDC, SLC6A2, CPLX1, SLC6A4, OPRM1, BIN1, CACNA1D, CDK5, DNM1, KCNA3, LRRK2, GRIA4, BACE1,
SYT4, NTF3, APOE, HTR1B, COMT, SCN10A, SYT7, GRM6, DAGLA, RPH3A, MTOR, SH3GL2, MGLL, SOD1, SLC12A5, OTOF, AMPH, GRM7, PRKN, NTS, HTR2A, AGRN, P2RX2, STX1B, SNAP91,
KCNA2, PPFIA3, SCN9A, SHANK3, GRM1, CASP3, CAV2, CD4, SRC, SLCO6A1, CACNA1F, PARK7, DRD1, PSEN1, SLC1A1, SCN1A, SYNJ2, KCNA1, PINK1, CRHR1, GSK3B, RELN, SCN8A, BCHE, SYNPR,
EGF, FUS, MYH14, ADRB2, GRIK1, SNCG, GRM3, NANOS1, IGF1, PCLO, NTF4, ATM, THY1, MAP1B, PPFIA1, TGFB1, ACE2, NLGN4Y, NGFR, TRPV4, SNCB, ADCYAP1, IL10, GRM4, RAB5A,
PIK3CA, IFNG, TBL1X, GLUL, MAPK3, SHANK2, TP53, PIK3CG, CD8A, SCN2A, SNAPIN, SLC6A11, PRG2, BSN, LRTOMT, MYC, NTRK3, GRIA3, EARS2, JUN, PIK3CB, SLC6A13, S100B, GCG, ANK1,
KCNB1, PRKCA, PPP1R1B, CACNA1E, TAMALIN, SEMA3A, MECP2, SLC18A1, GPKOW, KCNC1, AGRP, PIK3C2A, GRM8, NES, PIEZO2, ATP4A, SYNGR3, NCAM1, ATP12A, ESR1, SNAP23, ADORA2A, UBAC1, CTNNB1, CACNA1C,
DISC1, SCN11A, CCL2, RIMS2, AGXT, CDC42, LEP, ASIC3, CPLX2, NEFH, IL1A, FN1, RAB11A, KCNQ2, TRPV3, NAPEPLD, SH3GL3, GRIN2D, KCNMA1, HTR3A, EGFR, ANK3, CNTF, CYCS, HSPA8,
NEFL, GNAQ, DNAJC6, STXBP5, DCX, HTR2C, GRIN2C, GHRL, GJD2, EPRS1, ENO2, SLC12A2, HSPA4, RHOA, TPM3, ARRB2, OPN4, MRGPRD, ASIC2, TRPV2, GSR, PICK1, MYO7A, CACNA1H, GP2,
SDF4, GOLPH3, ACE, GRIK5, BCL2, SHH, SLC1A7, SEPTIN5, PRKCG, PTGS2, PRRT2, SLC5A7, KCTD11, SH3GL1, CNTNAP2, FYN, FURIN, SHANK1, ITSN1, MAPK8IP3, STON2, PAX6, TLR4, KCNJ2, CFL2,
IL4, PLEK2, TPH2, NRG1, PLEK, TRH, VPS35, ARR3, ITIH4, ITPR1, CX3CR1, LOX, GABBR1, SYT12, CADM1, DPYSL2, PTEN, PENK, UCMA, DLG1, OXTR, RPLP2, CBLN1, SLC1A6, GPR55,
CTRB2, MYO5A, CTRB1, RAPSN, TAC3, VAMP4, ERVW-1, TUBB3, PEMT, RABIF, SYT3, UNC13C, CALCA, RCVRN, CDH17, HTR1D, ARRB1, GABBR2, PSEN2, IL2, HRH3, SLC17A9, PNOC, GNAO1, KARS1,
ANK2, VAMP3, PIK3C3, GPX3, FXR2, MMP9, GORASP1, KCND2, PMCH, CAV1, GPX2, ARC, NSF, LAMP1, GPX7, DHX34, GPX5, GPX6, STAT3, GPX8, CXCL8, IAPP, KLC1, OLIG2, HSP90AA1,
GNRH1, TREM2, LRRTM2, RYR1, SNPH, PTPRS, RAB3C, TPH1, CAMK4, GOLGA2, CRHR2, ATP13A2, CD248, TFRC, CARTPT, VSX2, DOC2A, SCG2, TACR3, EFNB3, GRIN3A, CACNA1G, EMX1, CDH2, ITPR3,
CDR2, FXR1, VTI1B, NEUROD1, VAMP7, CACNG2, CX3CL1, CTRL, HSP90AB1, ABHD6, NFKB1, FGF8, SOX2, DLGAP1, EFNB1, EDN1, VWA1, EFNB2, KCNJ6, CD68, FGF7, CAMK2G, GORASP2, EPHA4, EPHA1,
SYNGAP1, RYR2, SVOP, PRL, GLB1, DRD4, PLAT, FGF22, ESR2, NTSR1, NFASC, APLP1, STX3, VIM, NRCAM, NRXN3, CA4, PPT1, ELAVL3, EGR1, ADORA1, ERBB4, PPFIA2, KCNQ3, DOC2B,
YWHAQ, KIF1B, NTN1, RAB8A, FGF10, EFNA5, POU4F1, ISL1, GABRA1, UBE3A, STX4, NEUROG2, ERBB2, L1CAM, DOK7, ARHGEF9, ITGAM, GRIK4, NR3C2, ADAM10, P2RX1, ENTHD1, VAPB, GBA1, HTR2B,
FGF17, DNM1L, CLTC, OMP, DCTN1, TRPM1, DBN1, FGF4, EPHB2, CAV3, NCS1, CPLX3, LGALS12, KLC3, INSR, RAPGEF4, FGF9, MC4R, APLP2, VDAC1, IGDCC3, RAB6A, RAB3B, CACNA1S, FGF20,
KCNA4, FGF18, NPY2R, TSPAN16, FGF3, SIRT1, PTPRC, ELFN1, EPS15, P2RY12, ATOH1, VASP, AGFG1, NRTN, SMN1, APBA1, CHRM1, SCN3A, SERPINB4, DRD3, FGF5, VIPR2, P2RX4, ASCL1, KCNJ10,
SYNGR1, GABRB3, PFN1, FGF16, TBR1, KCNK2, CAMK2B, FGF6, GTF2B, DNTT, NR4A2, GLP1R, CLCN3, CXCR4, RAMP1, PPARGC1A, GJA1, CRX, SPAST, IL13, SLC6A12, FOXP2, PPARG, ARF1, FGF13,
SNCAIP, CHRNA4, TRPM3, SCGN, PLEKHG5, H3-4, RAD51, TBP, CLTCL1, ARL5B, KIF5B, H3-7, KALRN, MFN2, SCN4A, SLC2A4, H3-5, SYT9, KCNC3, TJP1, H3C13, CNTNAP1, CLU, PICALM, EEA1,
PYY, SLC30A1, SERPINB3, LIMK1, RAB26, KIT, PRSS12, DTNBP1, TLR2, SYBU, BAX, ITSN2, LOC102724560, KIF5A, KLC4, COPS3, HMOX1, SMN2, AMBN, CHGB, CALCB, LGI1, DAGLB, H2BC21, IL31,
SORT1, PANX1, ADRA2A, NRGN, FBN2, NR3C1, CCL5, RAPGEF3, CD44, PLA2G6, RAB27A, KISS1, HIF1A, CABP4, BCAN, PLP1, TCEA1, CTBP1, SIGMAR1, EFNA3, CASK, KCNQ4, CTSD, VCP, LRRTM1,
CCR5, ADRB1, GRIK3, CXCL12, ADRB3, MMEL1, HCRTR1, HTR7, CANX, KCNC4, TRPM5, ICAM1, ARTN, MADD, DNM3, BCL2L1, KCNH2, KCNH1, ARF6, TAAR1, PSMD5, GAST, GZMM, TMTC1, ULK1,
PCDH11X, ERLN, WNT7A, MYO5B, VTI1A, MARCKS, C3, NPTX2, IL18, BECN1, TSPO, KIF5C, RIMS3, RHOT1, DNM2, EEF2, TACR2, VIPR1, DYRK1A, IDE, ATG7, NRP1, SOX10, ERV3-1, C4A,
SYT10, SLC30A4, ADCY10, ERVFRD-1, SUCO, DNAJB1, TRPC4, ENAM, DAG1, COPG1, S100G, TRIM13, NANOS3, MB, GRIN3B, RAB4A, KIF3A, SNAP47, SPARCL1, PRKG1, LRRTM4, BASP1, CSF2, TCEA2, CTTN,
MAPK1, RAB10, CYP27A1, RPS6KB1, DMD, SQSTM1, NF1, RAB1A, TCEA3, NEFM, NPTX1, SUCLG2, DRD5, SCT, CTSS, MAPK8, MAG, UBC, EFNA2, CD200, HDAC9, CNTN2, STX6, MCU, CCL3,
EGFLAM, TGOLN2, CALCRL, GRPR, CHD7, GUCY2D, SIM1, KCNC2, WAS, PDE6B, HCLS1, VWF, PECAM1, ATG5, ACAN, EPN2, EIF4E, SEMA3F, OTX2, CXCL10, TRPM7, LHB, SNAP29, TRPC3, POTEF,
NXN, HTR5A, TRAK1, PACSIN1, LRP8, MAPRE3, RAB35, TRIM32, POLR1H, ADRA1D, ELAVL4, STMN2, CDH23, TRPC5, RTN4R, NKX2-1, HCN4, SORL1, KCND3, LRRC4, TOR1A, KCNJ3, CACNA2D1, TRPC1, NPPA,
NFE2L2, CKB, SYT6, TOMM20, SENP3, IFNB1, TRPC6, FIG4, GPT, PLXNA4, CPLX4, SLC2A1, MMP25, PPIG, SCAMP5, ARF3, RGS4, PITX3, SUMO1, CTSB, KCNK4, CA2, PFN4, IFNA1, IL1RAPL1,
PFN3, PDGFRA, GABRG2, EPN3, RET, GFRA1, HDAC6, MT1E, KRT76, STX2, IL5, REST, LRRC4B, HRH4, MYO5C, NYX, RAB29, NPAS4, B2M, ALDH7A1, ABHD12, UCP1, CCR2, GRK2, PCNA,
OPRD1, MAPK8IP1, P2RY2, NPY1R, GIT1, MOG, KCNQ5, TYR, GABRA2, CKM, RAB3GAP1, GABARAP, S100A6, UNC119, GRN, LOC107987479, FOXG1, ENTPD2, TSC2, NECTIN1, GOLGB1, STIM1, PAX2, ADRA1A, PDE4A,
GABRA5, P2RY4, KDR, SLC30A2, GJB6, CPE, EFNA1, CNTN5, SCN5A, VAMP8, GJB2, BHLHE22, SLC17A5, CKMT1B, RTN4, GRB2, ADGRL3, KCNA6, MMP3, PER2, FOSB, RAB2A, TMPRSS2, KLK4, NTNG2,
PLCB2, PLG, SLITRK3, GHRH, POLR2I, GPER1, WASL, ASIC1, SYT13, CKMT2, EFNA4, CFTR, MSN, CASP1, H2AC20, POU4F3, LHX6, TBC1D24, H2AC19, WNT1, COLQ, ADCYAP1R1, CHRNB2, ALDH1L1, ATXN2,
NAV1, VGF, AVIL, ANXA5, DLGAP3, DPP4, RRM1, CXCL1, SCARB2, GABARAPL1, IL33, RAP2B, HECA, CCKAR, EIF2AK3, MNX1, BMAL1, HSPA5, LMX1B, JAK2, MAP2K1, SYNGR2, MCHR1, SEMA6A, CA1,
GABARAPL2, AVPR1A, SPTAN1, ATP7A, CHRM3, GALR1, DICER1, DBX1, PCP4, REL, EPB41, ZDHHC17, PPP1CA, GPR39, CD34, IGLL5, PHF1, CD36, PIEZO1, ATP1A2, MEGF10, FGFR1, CALR, PGK1, KCNN3,
STX5, ATF3, CYP19A1, CASP9, HSPD1, PSENEN, HPRT1, PTPRN2, PHOX2B, ADCY1, CREBBP, ADD2, GABRD, IGF1R, CSF1R, ZNF569, FABP7, NEUROG1, SRR, YKT6, ENTPD1, CYP46A1, ADAM22, DVL1, ROBO2
